Gene list: calcific tendinitis
Species: Homo sapiens
Database: Harmonizome dataset DISEASES Text-mining Gene-Disease Association Evidence Scores
Set type: disease
Association: gene-disease associations from automated text-mining of biomedical literature
Measurement: association by text-mining

Genes (7):
LHB CTSK CRP ARPP21 SPP1 TGFB1 POMC
